HNF4G (hepatocyte nuclear factor 4 gamma)
Homo sapiens, RegNetwork

Targets (350):
NR1D1, H3C2, SDE2, H3C7, MEIOB, ITGB1BP1, DYNC1H1, VWDE, ZNF805, H2BC5, PRRC1, C6orf47, SEC16A, CLTC, NHERF1, RANBP9, RBM39, AHCY, ID1, CXADR, NDUFS1, PABPN1, AGT, SAMHD1, DHRS2,
LRPPRC, USP9X, AGMAT, NFE2L2, VCX3B, STRIP2, HBZ, RHOXF2B, LTB4R2, TMBIM1, APOM, GAGE2D, HSPD1, SERHL2, NOTCH3, STAT5B, NR0B2, SEBOX, IPO4, SPN, ICAM5, BSCL2, TKTL1, KDM5B, PNRC2,
MYB, CARHSP1, PCK1, FBXO31, NFE2, POR, SRP54, SRPK2, CNST, H2BC10, FGD5, RPL13A, PUS10, SLC4A1, TSPO, CLASP1, SEPTIN9, SCAP, EGLN3, GTSF1, ARHGAP45, H2AC4, BIRC6, H1-6, SERPINA1,
HNF4A, OPA1, PPIP5K2, CSAG1, SDC4, FAXDC2, SLC13A3, CHD2, APOC1P1, RNASE4, ZMYND8, H2AC6, CPED1, HDAC1, CTDSP1, RAB17, PAGE1, SRC, FDFT1, NUP214, PRKCB, ACSM3, VAMP5, LINC00910, TMEM169,
AFAP1L2, UBAC1, HCFC1, CDS2, APOA2, ZFP36L2, VIL1, ACOT13, CDC42BPA, ANAPC5, CA5A, KCTD20, NSMAF, CTSA, MAGEA2, SRCAP, MAGEB2, ADD2, LUZP4, PRM3, CSTF1, MYEOV, IPO5, GAGE1, KRT5,
SMYD3, LAMA5, ERCC4, NUDT3, HECTD1, ZNF587, FGFR2, H1-1, BPIFB2, HBA2, CYP2D6, RASA4, ZNF460, PSME1, PIM1, RAB37, ASH2L, POLR2B, KHNYN, SLC40A1, TLCD3B, CPPED1, STAR, MGME1, LBX2,
SAMSN1, TTC31, ADAMTS3, CTCFL, EBI3, DSCR4, IST1, SBK1, GTPBP2, ZNF175, GFM2, SECTM1, LIME1, TNFSF11, UBR4, GMPR2, CBLN3, PSMG2, HEPH, SOCS2, FABP1, PRDX6, KRT6A, MIDN, UBASH3A,
OSBPL10, HNRNPA3, PDIK1L, NSD2, AURKA, TP53BP2, ARL4A, NEURL2, MST1P2, BUB1, KRT75, DNAH14, SNX5, EFNA1, BCL2L1, SDCBP2, NOP53, CIDEB, H2BC21, TM9SF1, AKAP14, UBAP2L, IL2RG, PEX13, MAGEA12,
RND2, RHOXF2, EEF1B2, APOA4, HSPE1, LINC01124, AP4S1, KRT6C, CCDC142, TRMT1L, PECR, H2BC6, SLC7A5P2, C14orf119, CCL16, LRG1, TCEA2, SLCO2B1, PRM2, BRCA1, RECQL5, PPP2R5C, EPB41L2, GOLPH3L, ITPRID2,
RHD, ACIN1, CFB, H1-3, COPS5, HOXB9, ETV4, GPRC5C, TXNDC11, SRRM1, HNF1A, ANKRD30BL, PGM2, VAT1L, DDAH2, TINF2, NMU, NFKBIA, MTF2, DSCR8, EMC9, PSME2, APC2, ALDH1A2, TMEM37,
PIK3CG, ACSL5, SLC2A4RG, NBR2, PRPF40A, GAGE4, MSH5, AJUBA, RNF31, GAPDH, GTF2H2, FOXA1, APOL4, DHRS1, MAGEB1, NHSL3, RIF1, SULT2A1, SLC16A3, LINC01126, AFP, CTSH, PRM1, ST6GALNAC1, H2BC18,
EIF6, AKR1C4, NUP153, PSMD1, GAGE2C, HNMT, LOC100131496, AHSG, CLIC1, H3C1, KRT1, WDTC1, TEX15, APOA1, SKP1, APOB, DCAF11, PCK2, NDC1, H2BC8, HBA1, ZNF219, KHDC4, MIR1915HG, RHAG,
TDP2, PKLR, HEMGN, CARS1, CFAP161, NOP9, VCX, SNORD17, GATA1, SELENOP, APOC3, FZD2, SEC23A, CCL20, LTB4R, NFATC3, PNN, CA8, KPNB1, H4C14, FTH1, STRN3, RIPOR3, PRKAR2B, TRAPPC6B,
SP5, H3C6, MIA2, MAGEA3, ANG, ROCK1P1, NEDD8, PNRC1, EZH2, DIDO1, NOL4L, GAGE12F, ICAM4, USP20, GPANK1, CTAG2, LBX2-AS1, H4C4, HAAO, USP15, STAT5A, GAGE2B, VTN, NCKAP1, EIF3B
